Intracranial Arteriovenous Malformation
Homo sapiens, DisGeNET, all sources

UMLS: C0007772
Class: Congenital Abnormality

Score 0.3 or more (2):
IL6, KRAS

Score 0.1 to 0.3 (3):
ACVRL1, ENG, NOTCH4

Score below 0.1, mostly text-mined (6):
- EDN1 (endothelin 1)
- ITGAV (integrin subunit alpha V)
- ITGB1 (integrin subunit beta 1)
- ITGB3 (integrin subunit beta 3)
- ITGB5 (integrin subunit beta 5)
- VEGFA (vascular endothelial growth factor A)
